Organism: Sus scrofa
Source: miEAA, GO Annotations indirect mature

microRNAs (1):
- ssc-miR-130b-3p

microRNA set: positive regulation of cholesterol efflux (GO:0010875)
